Organism: Homo sapiens
Source: DisGeNET, all sources
Class: Pathologic Function

Score 0.3 or more (6):
ATP7A, G6PD, HMOX1, HP, SOD1, SLC40A1

Disease: Extravascular Hemolysis
UMLS: C0312854
